Organism: Homo sapiens
Source: ChEA3 tissue library, ovary
Content: genes co-expressed with the factor in samples of this tissue

Co-expressed genes (300):
ZNF554, P2RX3, MTO1, SLC25A16, RP11-388M20.7, DHX9P1, FBXO15, TBC1D32, FKBP14, LRIG2, RP11-390M11.1, RP5-827C21.1, MS4A10, LRRC2, SERINC4, MUC6, MARCKSL1P2, AL023806.1, SUZ12P1, RABL2A, FAM227A, CTD-2540L5.9, PAIP1P1, SETP4, GLRA3,
AC110926.4, CTD-2521M24.4, ZNF807P, RP4-575N6.2, CHEK1, RPL13P4, PABPC1L2B, MTND2P12, ZNF667, NDUFB4P11, DUOX1, GAB3, TRIM22, ZNF546, DOCK11P1, AC004893.10, DPH3P2, ATXN1, RPS27AP2, RP11-293A21.2, OR52X1P, CTD-3035D6.1, SLC35G4, SNX18P3, MYCT1,
RPL7P41, RP11-274J7.3, TUBGCP5, NPIPA8, MED18, RP11-506B6.7, NANOGNBP3, SETD4, ATP6V1G2, RP11-416N13.1, RP11-176H8.1, ZSCAN5A, PDE4DIPP4, RPS8P3, SUCLG2P2, ZNF549, CFAP46, KAT2A, ZNF577, R3HCC1, RPS20P24, KRT18P31, GS1-44D20.1, ZNF665, KCNQ5,
CHST5, RPL23AP36, FEM1AP4, DRAXIN, ZNF326, FNIP2, AC003002.6, AL354828.1, VWA5B1, CTD-2014B16.2, PECR, POU6F1, PTDSS1, ICA1L, RPS6P25, CFAP74, MAST1, SWAP70, PRXL2C, FTH1P23, ADAM21P1, FLI1, SEC14L5, RP11-578F21.3, EEF1A1P22,
GABRA3, FAN1, EEF1A1P30, FOXI3, LST1, RNF122, HSP90AB3P, CFAP97D1, RALGAPA2, XKR9, MGC2752, TRNT1, LRTOMT, TCF21, BCLAF3, TM4SF20, RHBG, DDX31, PGAM4, FANCE, SBK1, OLIG1, CALML4, RPH3A, MTCO3P22,
AC008746.5, NPM1P26, PRR23C, ZNF677, NOL12, ZNF558, ZBTB3, TTC29, CD300E, ZNF19, MTCO1P1, PDHX, ZNF780A, RP11-211N8.3, RPS11P6, NPIPA5, IFT22, EEF1A1P15, SPDYE9, CYP7B1, SLC14A2, ACBD4, MECOM, RALGAPA1P1, TMEM213,
AMD1P4, METTL5, XRRA1, ASB11, GAPDHP46, ERCC4, MAP3K6, DOK2, AIPL1, CRYGN, ZNF415P1, RNF8, ANKRD13C, IL40, KLK2, C5AR2, HOGA1, EEF1A1P3, DENND2D, KHDRBS3, TNR, NBPF3, TPST1, HNRNPA1P14, GIN1,
SDF2, ZBTB35, ST8SIA1, ZNF333, FDPSP7, CDK12, TRIM71, LAGE3P1, MIOX, HSP90AA2P, WDPCP, TBR1, AL353898.1, TRIM13, CCDC40, ZNF674, CHIT1, TTLL5, FAM184B, SHISA9, AMN1, TVP23C, C6orf118, HAVCR2, DMAC2L,
PRSS40A, TMEM236, RP11-483G21.3, PODNL1, ZNF555, MORC4, RP11-307A17.2, ZNF8, CROCC2, HOPX, SLC4A5, RP1-179P9.3, MTND6P3, SNHG28, DEAF1, LLNLF-187D8.1, CFAP54, TRIM26, RNFT2, FTH1P20, RAD54L2, CRX, RP11-390P2.2, AGO2, TREM2,
CMKLR1, RABGAP1L, RPL5P4, MKRN5P, KAT8, RP11-345J4.3, SHC3, TMEM212, CLPX, PDE10A, SLC35E3, RP11-638L3.4, ZNF197, MGAT4C, ONECUT3, HERC6, FBXO48, HLA-V, KIF19, LGMNP1, RP11-347C12.3, CRLF2, ARL2BPP3, STEEP1, WASHC2FP,
CNR2, GPRASP1, SMG9, EEPD1, PABPC1P13, ZNF683, PPFIBP2, KYNU, SPDYE11, PTCH2, MOGAT3, NME6, A4GALT, RP11-56P9.8, WDR31, RP11-1299A16.1, ZKSCAN7, TMCO5B, PAEP, SEPTIN7P2, DLEU1, SLC16A6P1, CMSS1, KRT2, KCNJ5,
ZNF141, KRTAP13-6P, CH17-472G23.4, SPECC1, FTLP10, HRH2, ZNF286A, ABHD1, SNRPGP16, RP11-435I3.1, CIRBP, SCN2B, CNOT2, RSKR, ZC3H11D, AF011889.5, AC096579.13, NPIPB4, RP11-864N7.1, RP11-30M20.1, RP4-730K3.3, KCNRG, RP11-510I21.1, NHLRC3, GFRA2

Transcription factor: ZNF347 (zinc finger protein 347)
